Relations of Homo sapiens FBXO4 in curated interaction databases, through Pathway Commons

FBXO4 interacts with AMD1 (IntAct/BioGRID) [PMID 28514442, 33961781]; AP1B1 (IntAct/BioGRID) [PMID 28514442]; AP1M1 (IntAct/BioGRID) [PMID 28514442, 33961781]; CCND1 (BioGRID) [PMID 17081987, 19767775, 21242966, 24019069, 24793136, 29142209]; CDC34 (BioGRID) [PMID 10531035]; CDK4 (BioGRID) [PMID 28992327]; CUL1 (IntAct/BioGRID/HPRD) [PMID 10531035, 16278047, 17353931, 22013077, 22268729, 23108047 and 4 more]; DEFA1 (IntAct/BioGRID) [PMID 28514442]; DEFA1B (IntAct/BioGRID) [PMID 28514442]; ELAVL1 (BioGRID) [PMID 19322201]; ELF4 (HPRD) [PMID 16581786]; ESPL1 (IntAct/BioGRID) [PMID 28514442, 33961781]; FBXO7 (BioGRID) [PMID 35831314]; FBXW8 (BioGRID) [PMID 21946088]; FMR1 (BioGRID) [PMID 29142209]; FXR1 (BioGRID) [PMID 29142209, 36329064]; HERC5 (BioGRID) [PMID 35671810]; HNF4A (BIND) [PMID 14988562]; HNRNPK (BioGRID) [PMID 36329064]; HSP90AA1 (BioGRID) [PMID 22939624]; HSP90AB1 (IntAct) [PMID 22939624]; MAP3K7 (BioGRID) [PMID 33962073]; MCL1 (BioGRID) [PMID 28776569]; NEDD8 (IntAct/BioGRID) [PMID 17353931]; PCBP3 (BioGRID) [PMID 33961781].
FBXO4 interacts with PRKN (BioGRID) [PMID 24793136]; RBX1 (BioGRID) [PMID 33961781]; RCHY1 (BioGRID) [PMID 35831314]; RNF20 (BioGRID) [PMID 35831314]; RNF40 (BioGRID) [PMID 35831314]; SKP1 (BIND/IntAct/BioGRID/HPRD) [PMID 10531035, 16278047, 17353931, 20181953, 21242966, 24019069 and 8 more]; TARDBP (IntAct) [PMID 32814053]; TERF1 (IntAct/BioGRID/HPRD) [PMID 16275645, 19487455, 20159592, 20181953, 24019069, 24389012 and 2 more]; TNNI3K (IntAct/BioGRID) [PMID 32296183]; TP53 (BioGRID) [PMID 19343786]; UBE2D2 (BioGRID) [PMID 10531035]; UBE2D3 (BioGRID) [PMID 36329064]; WFS1 (IntAct) [PMID 32814053]; YWHAE (IntAct/BioGRID) [PMID 21242966].
FBXO4 is in a complex with CUL1 (IntAct) [PMID 14681455, 15520277, 33784509, 34445249]; RBX1 (IntAct) [PMID 14681455, 15520277, 33784509, 34445249]; SKP1 (IntAct) [PMID 14681455, 15520277, 33784509, 34445249].